Organism: Homo sapiens
Source: miEAA, GO Annotations indirect mature

microRNAs (64):
hsa-miR-1-3p, hsa-miR-10a-5p, hsa-miR-1292-3p, hsa-miR-148b-3p, hsa-miR-150-5p, hsa-miR-16-5p, hsa-miR-17-3p, hsa-miR-1827, hsa-miR-195-5p, hsa-miR-25-5p, hsa-miR-26a-5p, hsa-miR-30c-1-3p, hsa-miR-30c-2-3p, hsa-miR-3127-3p, hsa-miR-3192-5p, hsa-miR-3929, hsa-miR-4252, hsa-miR-4327, hsa-miR-4478, hsa-miR-4495, hsa-miR-4537, hsa-miR-4649-3p, hsa-miR-4695-5p, hsa-miR-4722-5p, hsa-miR-4762-5p,
hsa-miR-4768-3p, hsa-miR-4793-3p, hsa-miR-485-5p, hsa-miR-508-5p, hsa-miR-548a-3p, hsa-miR-548ag, hsa-miR-548ai, hsa-miR-548ar-3p, hsa-miR-548az-3p, hsa-miR-548ba, hsa-miR-548e-3p, hsa-miR-548f-3p, hsa-miR-5582-3p, hsa-miR-5692a, hsa-miR-570-5p, hsa-miR-605-5p, hsa-miR-6512-3p, hsa-miR-661, hsa-miR-665, hsa-miR-6720-5p, hsa-miR-6731-5p, hsa-miR-6749-3p, hsa-miR-6756-3p, hsa-miR-6788-5p, hsa-miR-6808-5p,
hsa-miR-6814-5p, hsa-miR-6832-3p, hsa-miR-6840-3p, hsa-miR-6849-3p, hsa-miR-6878-5p, hsa-miR-6884-5p, hsa-miR-6893-5p, hsa-miR-7160-5p, hsa-miR-766-3p, hsa-miR-7703, hsa-miR-8085, hsa-miR-888-5p, hsa-miR-935, hsa-miR-940

microRNA set: ABC-type iron-sulfur cluster transporter activity (GO:0140481)
